Organism: Saccharomyces cerevisiae
Source: YeastCyc, ConsensusPathDB

Genes (2):
ACS1, ACS2

Pathway: acetate conversion to acetyl-CoA
